germ plasm
Drosophila melanogaster, Gene Ontology annotations

Differentiated cytoplasm associated with an oocyte, egg or early embryo that will be inherited by the cells that will give rise to the germ line.

Identifier: GO:0060293
Parent terms: is a cytoplasm
Child terms with annotated genes: P granule (35)
Aspect: cellular component
Evidence codes: IDA direct assay; TAS traceable author statement

Genes annotated directly (19):
- CG7483 (uncharacterized protein): located in, IDA PMID:14973490
- DCP1 (Decapping protein 1): located in, IDA PMID:32007453
- DCP2 (Decapping protein 2): is active in, IDA PMID:32007453
- Fsn (F-box synaptic protein): located in, IDA PMID:20123973
- Ge-1 (Ge-1): located in, IDA PMID:32007453
- gus (gustavus): located in, IDA (part of oocyte) PMID:20123973; IDA PMID:20123973
- lncRNA:osk (long non-coding RNA:osk): located in, IDA PMID:26433064
- mago (mago nashi): located in, IDA PMID:14973490
- Mkrn1 (Makorin 1): is active in, IDA PMID:31978041
- nanos (nanos): located in, TAS PMID:10449356
- osk (oskar): located in, TAS PMID:11700288; TAS PMID:12655640; IDA PMID:26433064
- pgc (polar granule component): located in, IDA PMID:8953037
- RapGAP1 (Rap GTPase activating protein 1): located in, IDA PMID:9356476
- SmB (Small ribonucleoprotein particle protein SmB): located in, IDA PMID:20570937; IDA PMID:20659974
- SmD3 (Small ribonucleoprotein particle protein SmD3): located in, IDA PMID:20570937; IDA PMID:20659974
- stau (staufen): located in, IDA PMID:19948068
- tud (tudor): located in, IDA PMID:20659974
- vas (vasa): located in, IDA PMID:20123973
- vls (valois): located in, IDA PMID:15800004

Further genes annotated to more specific terms (30):
abs AGO3 armi aub bel bru1 CG11263 CG6701 Fmr1 Hel25E Helz Kots krimp mael me31B Mov10 Nbr orb papi piwi qin shu smg SNRPG spn-E
squ tapas tej tral vret
